Organism: Rattus norvegicus
Source: Gene Ontology annotations
Aspect: biological process
Evidence codes: ISO sequence orthology

Genes annotated directly (2):
- Tgfbr1 (transforming growth factor, beta receptor 1): involved in, ISO
- Alpk2 (alpha-kinase 2): involved in, ISO

GO term: epicardium morphogenesis
The developmental process by which an epicardium is generated and organized.
Identifier: GO:1905223
Synonyms: heart epicardium morphogenesis; visceral serous pericardium of heart morphogenesis; visceral serous pericardium proper morphogenesis
Parent terms: is a anatomical structure morphogenesis
